Organism: Pseudomonas aeruginosa PAO1
Source: Gene Ontology annotations
Aspect: biological process
Evidence codes: IBA biological aspect of ancestor; IEA electronic annotation

Genes annotated directly (2):
- queA (S-adenosylmethionine--tRNA ribosyltransferase-isomerase): involved in, IBA
- tgt (queuine tRNA-ribosyltransferase): involved in, IBA; IEA

Further genes annotated to more specific terms (5):
- PA0975 (radical activating enzyme)
- PA0976 (7-cyano-7-deazaguanine synthase)
- PA2666 (6-carboxytetrahydropterin synthase QueD)
- PA2806 (7-cyano-7-deazaguanine reductase)
- PA4950 (hypothetical protein)

GO term: tRNA wobble guanine modification
The process in which a guanine at position 34 of a tRNA is post-transcriptionally modified. The wobble nucleoside of the tRNA sequence  (position 34) corresponds to the first position of the anticodon.
Identifier: GO:0002099
Parent terms: is a tRNA wobble base modification
Child terms with annotated genes: tRNA queuosine(34) biosynthetic process (7)
